GO term: glomerulus vasculature development
Species: Macaca mulatta
Database: Gene Ontology annotations
Description: The biological process whose specific outcome is the progression of a glomerulus vasculature from an initial condition to its mature state. This process begins with the formation of the glomerulus vasculature and ends with the mature structure. The glomerulus vasculature is composed of the tubule structures that carry blood or lymph in the glomerulus.
Identifier: GO:0072012
Parent terms: is a blood vessel development; is a kidney vasculature development; part of glomerulus development
Child terms with annotated genes: glomerular endothelium development (4); glomerulus vasculature morphogenesis (5); glomerular mesangium development (4); metanephric glomerulus vasculature development (5)
Aspect: biological process
Evidence codes: IEA electronic annotation

Genes annotated directly (1):
- HES1 (hes family bHLH transcription factor 1): involved in, IEA

Further genes annotated to more specific terms (12):
ACTA2, BMP4, CD34, EDN1, EDNRA, NOTCH1, NOTCH2, OSR1, PDGFRA, PDGFRB, PECAM1, TCF21
